Organism: Homo sapiens
Source: miEAA, GO Annotations indirect mature

microRNAs (89):
hsa-miR-572, hsa-miR-7158-3p, hsa-miR-3664-5p, hsa-miR-7162-3p, hsa-miR-183-5p, hsa-miR-320b, hsa-miR-504-3p, hsa-miR-4680-5p, hsa-miR-6776-5p, hsa-miR-4522, hsa-miR-378a-3p, hsa-miR-764, hsa-miR-6512-3p, hsa-miR-6134, hsa-miR-3120-5p, hsa-miR-454-3p, hsa-miR-3929, hsa-miR-541-3p, hsa-miR-1233-3p, hsa-miR-4252, hsa-miR-6510-3p, hsa-miR-4768-3p, hsa-miR-6893-5p, hsa-miR-122-5p, hsa-miR-5692a,
hsa-miR-654-5p, hsa-miR-139-3p, hsa-miR-7854-3p, hsa-miR-301b-3p, hsa-miR-124-3p, hsa-miR-4722-5p, hsa-miR-4295, hsa-miR-130a-3p, hsa-miR-1827, hsa-miR-3135b, hsa-miR-130b-3p, hsa-miR-1225-3p, hsa-miR-320a-3p, hsa-miR-3934-5p, hsa-miR-6790-3p, hsa-miR-331-3p, hsa-miR-26b-5p, hsa-miR-4478, hsa-miR-125a-3p, hsa-miR-593-5p, hsa-miR-4683, hsa-miR-767-5p, hsa-miR-203b-3p, hsa-miR-6884-5p, hsa-miR-5197-5p,
hsa-miR-5088-3p, hsa-miR-6742-3p, hsa-miR-940, hsa-miR-6888-5p, hsa-miR-6808-5p, hsa-miR-661, hsa-miR-106a-3p, hsa-miR-508-5p, hsa-miR-378a-5p, hsa-miR-3652, hsa-miR-484, hsa-miR-665, hsa-miR-6849-3p, hsa-miR-7703, hsa-miR-23a-3p, hsa-miR-129-5p, hsa-miR-3940-3p, hsa-miR-92a-3p, hsa-miR-4433a-3p, hsa-miR-6720-5p, hsa-miR-6888-3p, hsa-miR-96-5p, hsa-miR-6821-3p, hsa-miR-485-5p, hsa-miR-7160-5p,
hsa-miR-4635, hsa-miR-4430, hsa-miR-15b-5p, hsa-miR-766-3p, hsa-miR-1248, hsa-miR-1228-5p, hsa-miR-4649-3p, hsa-miR-3666, hsa-miR-1247-3p, hsa-miR-542-3p, hsa-miR-301a-3p, hsa-miR-6746-5p, hsa-miR-218-5p, hsa-miR-4793-3p

microRNA set: telomeric loop formation (GO:0031627)
